Organism: Schizosaccharomyces pombe
Source: Gene Ontology annotations
Aspect: biological process
Evidence codes: EXP inferred from experiment; IBA biological aspect of ancestor; IDA direct assay; IEA electronic annotation; IMP mutant phenotype; ISO sequence orthology

Genes annotated directly (9):
- dcp1 (mRNA-decapping complex regulatory subunit Dcp1): involved in, IMP PMID:15671491
- dhp1 (5'-3' exoribonuclease Dhp1): involved in, IDA PMID:19194460; EXP PMID:34352089; IBA
- din1 (RNA NAD-cap (NAD-forming) hydrolase/RNA pyrophosphohydrolase Din1): involved in, IDA PMID:19194460; IBA
- dis32 (3'-5'-exoribonuclease Dis32): involved in, IMP PMID:23503588; IEA
- exo2 (exonuclease II Exo2): involved in, IEA; IBA
- pac1 (double-strand-specific ribonuclease Pac1): involved in, IMP PMID:34352089
- SPOM_SPBC609.01 (Dis3-like exonuclease family protein): involved in, ISO
- sts5 (Dis3L2-like 3'-5'-exoribonuclease): involved in, ISO
- zfs1 (zinc finger protein): involved in, IMP PMID:18042546; IMP PMID:22907753

Genes annotated directly: involved in, IEA (6):
- cid1 (terminal uridylyltransferase Cid1)
- edc1 (protein Edc1)
- lsm1 (mRNA-decapping complex subunit Lsm1)
- lsm4 (U6 snRNP-associated protein Lsm4)
- lsm7 (U6 snRNP-associated protein Lsm7)
- mot2 (CCR4-Not complex subunit Mot2)

Genes annotated directly: involved in, IBA (5):
rrp4, rrp40, ski3, mrt4, cbc2

Further genes annotated to more specific terms (80):
- air1 (TRAMP complex zinc knuckle subunit Air1)
- caf1 (CCR4-NOT core DEDD family RNase subunit Caf1)
- cbc1 (nuclear cap-binding complex large subunit)
- cbc3 (RNA cap binding protein cbc3)
- ccr4 (CCR4-Not complex subunit Ccr4)
- csl4 (exosome subunit Csl4)
- cti1 (Cut3-interacting exosome subunit Cti1)
- ctr1 (protein ctr1)
- cue2 (SMR domain-containing protein)
- cul4 (CLRC complex subunit, cullin 4)
- dbp2 (DEAD-box ATP-dependent RNA helicase DBP2)
- dcp2 (mRNA-decapping complex catalytic subunit Dcp2)
- ddb1 (protein Ddb1)
- dis3 (3'-5' exoribonuclease subunit Dis3)
- dom34 (translation release factor eRF1 family protein)
- ebs1 (EST1 family protein)
- edc3 (mRNA-decapping enhancer Edc3)
- erh1 (protein erh1)
- fal1 (ATP-dependent RNA helicase)
- hbs1 (translation release factor complex GTPase subunit)
- hrb1 (RNA-binding and mRNA export factor)
- iss1 (fip1-like pre-mRNA polyadenylation factor)
- iss10 (protein Iss10)
- mmi1 (YTH family RNA-binding protein Mmi1)
- mnh1 (protein mago nashi)
- mni1 (protein mni1)
- mpf1 (meiotic PUF family protein 1)
- mpf2 (meiotic pumilio family RNA-binding protein Mpf2)
- mpp6 (nuclear exosome-associated RNA binding protein Mpp6)
- mtl1 (exosome RNA helicase subunit Mtl1)
- mtr3 (exosome complex component mtr3)
- nab2 (poly(A)-binding protein Nab2)
- nhm1 (m7G(5')pppN diphosphatase)
- not1 (CCR4-Not complex subunit Not1)
- not11 (protein Not11)
- not2 (CCR4-Not complex subunit Not2)
- not3 (CCR4-Not complex subunit Not3/5)
- nrl1 (NRDE-2 family protein)
- pab2 (poly(A)-binding protein Pab2)
- pabp (major poly(A) binding protein Pabp/Pab1)
- pan2 (poly(A)-specific ribonuclease complex subunit Pan2)
- pan3 (poly(A)-specific ribonuclease complex subunit Pan3)
- pdc1 (protein pdc1)
- pdc2 (topoisomerase II-associated deadenylation-dependent mRNA-decapping factor)
- pla1 (mRNA cleavage and polyadenylation specificity factor poly(A) polymerase Pla1)
- pnn1 (putative pinin-like protein ppn1)
- pop8 (RNase P and RNase MRP subunit Pop8)
- ppk26 (PAN complex subunit Ppk26)
- puf1 (RNA-binding protein)
- puf2 (pumilio family RNA-binding protein Puf2)
- puf3 (pumilio family RNA-binding protein Puf3)
- puf4 (RNA-binding protein)
- puf5 (pumilio family RNA-binding protein Puf5)
- rcd1 (CCR4-NOT complex subunit Rcd1)
- rec14 (Ski complex WD repeat subunit Ski8)
- red1 (protein Red1)
- red5 (zinc finger CCCH domain-containing protein)
- rmp1 (ribonuclease MRP complex subunit)
- rna15 (RNA-binding protein)
- rrp41 (exosome 3'-5' phosphorolytic exoribonuclease Rrp41)
- rrp42 (exosome subunit Rrp42)
- rrp43 (exosome subunit Rrp43)
- rrp45 (exosome subunit Rrp45)
- rrp46 (exosome subunit Rrp46)
- rrp6 (exosome 3'-5' exoribonuclease subunit Rrp6)
- rsm1 (zinc finger C3HC-type containing RNA export factor Rsm1)
- ski2 (Ski complex RNA helicase Ski2)
- ski7 (ski complex-interacting GTPase)
- SPOM_SPBC9B6.11C (CCR4/nocturin family endoribonuclease)
- srp2 (guard protein for 5'-capping of pre-mRNAs Srp2/Npl3)
- ste13 (DExD/H-box ATP-dependent RNA helicase DHH1)
- sup35 (eRF3-like class 2 translation release factor sup35)
- swt1 (RNA endoribonuclease)
- tif45 (translation initiation factor eIF4E tif45)
- tif452 (translation initiation factor eIF4E, 4F complex E subunit)
- ubi4 (ubiquitin)
- upf1 (ATP-dependent RNA helicase Upf1)
- upf2 (nonsense-mediated decay protein Upf2)
- upf3 (protein upf3)
- vts1 (RNA hairpin-binding protein)

GO term: nuclear-transcribed mRNA catabolic process
The chemical reactions and pathways resulting in the breakdown of nuclear-transcribed mRNAs in eukaryotic cells.
Identifier: GO:0000956
Synonyms: nuclear mRNA breakdown; nuclear mRNA catabolism; nuclear mRNA degradation
Parent terms: is a mRNA catabolic process
Child terms with annotated genes: nuclear-transcribed mRNA catabolic process, nonsense-mediated decay (28); nuclear-transcribed mRNA catabolic process, deadenylation-dependent decay (30); nuclear-transcribed mRNA poly(A) tail shortening (16); deadenylation-dependent decapping of nuclear-transcribed mRNA (7); nuclear-transcribed mRNA catabolic process, RNase MRP-dependent (2); nuclear-transcribed mRNA catabolic process, deadenylation-independent decay (4); nuclear-transcribed mRNA catabolic process, non-stop decay (15); nuclear-transcribed mRNA catabolic process, no-go decay (3); nuclear mRNA surveillance (38); histone mRNA catabolic process (1)
